Gene list: BIOCARTA_RHO_PATHWAY
Species: Homo sapiens
Database: MSigDB 2026.2.Hs, BioCarta pathways
Description: Rho cell motility signaling pathway. RhoA is a small G-protein in the Rho family that regulates cell morphology via actin cytoskeleton reorganization in response to extracellular signals. The majority of RhoA activations is due to disruption of intramolecular autoinhibitory interactions. Changes in cytoskeletal structure and other aspects of cell structure are involved in cell morphology. RhoA is activated by GEF factors, and repressed by GAPs. GEFs are guanine nucleotide exchange factors. GAPs are GTPase-activating proteins. The RhoGAP ARHGAP1 also acts as a GAP for Rac and CDC42. Active RhoA increases the stability of actin-based structures such as stress fibers and focal adhesions. Several different factors downstream of RhoA act on cytoskeletal structures to affect stability of these structures. Rock1 provides a direct link from RhoA to cell morphology through phosphorylation of the myosin light chain. Rock1 also phosphorylates and activates LIM kinase, which phosphorylates cofilin. Cofilin stimulates actin depolymerization and changes in cell structure, and phosphorylation of cofilin by LIM kinase represses this activity. According to Nimnual et al. Rho activity is reduced as a result of Rac-induced redox-dependent inhibition. Related Disease: Non-syndromic deafness appears to be the result of amino acid substitutions in the 52-amino acid C-terminal end of Dia 1. This modification creates a constituatively active Dia 1 protein. A mutation in the RhoGAP Oligophrenin-1 is thought to contribute to a form of mental retardation due to loss of Rho inhibition in neuronal development.

Members (21):
RHOA DIAPH1 ARHGEF1 PPP1R12B PIP5K1A ARHGEF11 LIMK1 PFN1 OPHN1 PIP5K1B GSN ARHGAP5 ROCK1 ARHGAP1 VCL TLN1 BAIAP2 MYL2 ARHGAP6 ARHGEF5 ARHGAP4
